HEPTANE
Homo sapiens, DSigDB

Evidence: PubChem bioassay activity

Targets (1):
- AR (androgen receptor): Potency 1.3045 uM; Potency 7.4035 uM
